Cell type: Photoreceptor cell, Retinal organoid
Species: Homo sapiens
Database: CellMarker 2.0
Cell Ontology: CL:0000210
Papers: Gene Therapy of Dominant CRX-Leber Congenital Amaurosis using Patient Stem Cell-Derived Retinal Organoids. Stem cell reports 2021 (PMID 33513359)
Tissue: Retinal organoid
Condition: normal

Marker genes (2):
- CRX (cone-rod homeobox): experiment (PMID 33513359)
- RCVRN (recoverin): experiment (PMID 33513359)
